Organism: Drosophila melanogaster
Source: Gene Ontology annotations
Aspect: cellular component
Evidence codes: IBA biological aspect of ancestor

Genes annotated directly (2):
- Mau2 (Mau2 sister chromatid cohesion factor): part of, IBA
- Nipped-B (Nipped-B): part of, IBA

GO term: Scc2-Scc4 cohesin loading complex
A eukaryotically conserved heterodimeric protein complex (comprising adherin and the chromatid cohesion factor MAU2/Scc4/Ssl3) required for the loading of a cohesin, complex onto DNA.
Identifier: GO:0090694
Synonyms: Mis4-Ssl3 cohesin loading complex
Parent terms: is a SMC loading complex
